Organism: Danio rerio
Source: Gene Ontology annotations
Aspect: cellular component
Evidence codes: IEA electronic annotation

Genes annotated directly (1):
- slc35h1 (solute carrier family 35 member H1): part of, IEA

GO term: collagen type XX trimer
A collagen homotrimer of alpha1(XX) chains.
Identifier: GO:1990319
Parent terms: is a FACIT collagen trimer
